# chemical compound excretion: increased (glycerophosphocholine))

Organism: Saccharomyces cerevisiae S288C
Source: Saccharomyces Genome Database phenotype annotations

Genes whose perturbation gives this phenotype (1):
- YPK1 (serine/threonine protein kinase YPK1): null, classical genetics PMID:25258318

Parent terms: is a chemical compound excretion: increased
